Organism: Candida dubliniensis CD36
Source: Gene Ontology annotations
Aspect: molecular function
Evidence codes: IEA electronic annotation

Genes annotated directly (1):
- LAP3 (bleomycin hydrolase): enables, IEA

GO term: cysteine-type aminopeptidase activity
Catalysis of the hydrolysis of a single N-terminal amino acid residue from a polypeptide chain by a mechanism in which the sulfhydryl group of a cysteine residue at the active center acts as a nucleophile.
Identifier: GO:0070005
Parent terms: is a aminopeptidase activity; is a cysteine-type exopeptidase activity
